# Muscle cells, Notochord

Organism: Ciona intestinalis
Source: singleCellBase
Tissue: Notochord

Markers, PMID 31292549 (8):
Tpm3, Mlrv, Mlra, Casq1, Casq2, Myl5, Tpm1, LOC100185771

Papers: Comprehensive single-cell transcriptome lineages of a proto-vertebrate
